Relations of Homo sapiens DEFB115 in curated interaction databases, through Pathway Commons

DEFB115 interacts with UBQLN1 (IntAct/BioGRID) [PMID 32296183]; UBQLN2 (IntAct/BioGRID) [PMID 32296183].